Organism: Homo sapiens
Source: Human Phenotype Ontology gene annotations

Genes with this phenotype in their diseases (8):
- TINF2 (TERF1 interacting nuclear factor 2): Revesz syndrome (OMIM:268130)
- MSX1 (msh homeobox 1): Hypodontia-dysplasia of nails syndrome (ORPHA:2228, very frequent)
- SLC39A4 (solute carrier family 39 member 4): Acrodermatitis enteropathica (ORPHA:37, frequent)
- DVL1 (dishevelled segment polarity protein 1): Autosomal dominant Robinow syndrome (ORPHA:3107, occasional)
- WNT5A (Wnt family member 5A): Autosomal dominant Robinow syndrome (ORPHA:3107, occasional)
- FZD2 (frizzled class receptor 2): Autosomal dominant Robinow syndrome (ORPHA:3107, occasional)
- DVL3 (dishevelled segment polarity protein 3): Autosomal dominant Robinow syndrome (ORPHA:3107, occasional)
- EFNB1 (ephrin B1): Craniofrontonasal dysplasia (ORPHA:1520, very frequent)

Phenotype: Ridged fingernail
Longitudinal, linear prominences in the fingernail plate.
Identifier: HP:0008402
Synonyms: Longitudinally grooved fingernails
Parent terms: is a Abnormal fingernail morphology; is a Ridged nail
